TCP11L1
Homo sapiens, miEAA, NPInter mature

microRNAs (46):
hsa-miR-103a-2-5p, hsa-miR-1248, hsa-miR-1264, hsa-miR-1290, hsa-miR-132-3p, hsa-miR-138-2-3p, hsa-miR-145-3p, hsa-miR-185-3p, hsa-miR-194-3p, hsa-miR-2053, hsa-miR-216a-3p, hsa-miR-216b-5p, hsa-miR-3065-3p, hsa-miR-30a-3p, hsa-miR-30b-3p, hsa-miR-30c-1-3p, hsa-miR-30d-3p, hsa-miR-30e-3p, hsa-miR-3121-3p, hsa-miR-3148, hsa-miR-3165, hsa-miR-3167, hsa-miR-371a-3p, hsa-miR-373-3p, hsa-miR-382-3p,
hsa-miR-4261, hsa-miR-4276, hsa-miR-4306, hsa-miR-4311, hsa-miR-432-3p, hsa-miR-4325, hsa-miR-4644, hsa-miR-505-3p, hsa-miR-513c-5p, hsa-miR-514b-3p, hsa-miR-516b-3p, hsa-miR-518c-3p, hsa-miR-519e-3p, hsa-miR-548e-3p, hsa-miR-561-3p, hsa-miR-567, hsa-miR-614, hsa-miR-616-3p, hsa-miR-624-3p, hsa-miR-876-3p, hsa-miR-888-3p
